# Recurrent Pterygium

Organism: Homo sapiens
Source: Harmonizome dataset DisGeNET Gene-Disease Associations
Set type: disease
Association: gene-disease associations curated from genetic association studies
Measurement: genetic association by data aggregation from genome-wide association and other genetic association studies

Genes (7):
ALDH3A1, PDIA3, PRDX2, S100A7, SEMA7A, TP53, VEGFA

Link: https://www.disgenet.org/browser/0/1/0/C0155158
